Organism: Homo sapiens
Source: miEAA, miRPathDB GO Cellular component mature

microRNAs (7):
hsa-miR-1307-3p, hsa-miR-193b-3p, hsa-miR-3190-3p, hsa-miR-325, hsa-miR-423-3p, hsa-miR-615-3p, hsa-miR-92a-3p

microRNA set: precatalytic spliceosome
